Chylomicron
Homo sapiens, Harmonizome dataset COMPARTMENTS Text-mining Protein Localization Evidence Scores 2025

A large lipoprotein particle (diameter 75-1200 nm) composed of a central core of triglycerides and cholesterol surrounded by a protein-phospholipid coating. The proteins include one molecule of apolipoprotein B-48 and may include a variety of apolipoproteins, including APOAs, APOCs and APOE. Chylomicrons are found in blood or lymph and carry lipids from the intestines into other body tissues. (Gene Ontology, GO_0042627)

Link: http://amigo.geneontology.org/amigo/term/GO:0042627
Set type: cellular component
Association: protein-cellular component associations from automated text-mining of biomedical literature
Measurement: association by text-mining

Genes (1000):
APOB, LPL, APOC3, APOC2, APOE, APOA1, MTTP, GPIHBP1, LIPC, LDLR, APOA5, APOA4, CETP, SCARB1, NPC1L1, INS, PNLIP, ANGPTL3, LMF1, CD36, ABCG5, ABCA1, LCAT, APOA2, SCARB2,
APOC1, PCSK9, DGAT1, ANGPTL4, PPARA, SAR1B, LIPG, ABCG8, VLDLR, HMGCR, LIPE, SREBF1, GCG, PLTP, LPA, FBF1, LEP, ADIPOQ, PPARG, LRAT, SLC27A4, ANGPTL8, TTPA, PNPLA2, ABCG1,
BCO1, SREBF2, DGAT2, STRA6, CYP7A1, MLXIPL, C1D, NR1H4, RBP1, FABP2, XPR1, CSRP1, IL6, RBP4, GOT2, PYY, RIMBP2, GC, BCO2, GPT, SCD, CEL, CLPS, PON1, C1QTNF1,
GLP1R, PNPLA3, IL1B, TNF, APOM, FABP1, SLC27A1, APOBEC1, TLR4, LPXN, PPARD, APOC4, LIPF, SLC2A4, ISX, CYP2R1, PLIN1, TTR, INSR, FABP4, DPP4, APOD, HDLBP, SLC27A5, MOGAT2,
FFAR1, CCL2, SCGB1D1, PLIN2, CPT1A, FGF21, TM6SF2, ACACA, FFAR2, FFAR4, ACOX1, CYP27A1, GHRL, MGLL, SLC27A2, ABHD5, GPBAR1, IRS1, RETN, AKT1, PPARGC1A, GPR119, SLC2A2, UCP1, RETNLB,
ACLY, HMGCS1, VCAM1, LDLRAP1, CYP26A1, SAR1A, CREB3L3, ACSL1, NR1H3, IL10, CYP8B1, AASDH, CYP27B1, APOF, CFAP73, FFAR3, APOH, NR0B2, A2M, SERPINE1, HMGCS2, CES1, G6PC1, DLC1, FABP5,
VEGFC, CRABP1, FADS2, CPT2, ICAM1, CLU, CYP3A4, LRP8, LRP2, GPAM, ABCB11, NANOS3, SLC10A2, F7, OLR1, IFNG, MAP4K2, AWAT1, RIPK2, IL1A, LEPROT, KCTD11, PXDN, INSIG2, PXDNL,
ACE, ELOVL6, PPIG, SEC13, LYVE1, GK, APOBR, TGFB1, MUSK, SST, ACOX3, SCAP, FABP6, MTOR, RDH10, NR1I2, FABP3, RARS1, SLC2A5, GPX3, CIDEC, C3, FLT4, LPIN1, FGF19,
CYP24A1, PLA2G7, SEC24B, INSIG1, PLG, IRS2, TLR2, SLC27A6, SLC5A2, PTRH2, GK2, APOL1, LPCAT3, SELE, MYLIP, IGF1, FOXO1, CAV1, TRIB1, GPAT3, GLP2R, G6PC2, GPT2, GAPDH, ELOVL5,
GPX2, GPX5, CYP4F2, GPX7, GPX8, ACSL5, SLC5A1, NPC1, GPX6, G6PC3, LTF, NFKB1, SOAT2, SDR9C7, LBP, CD4, PLIN3, ACADM, SIRT1, OCLN, ENPP7, CYP7B1, CCKAR, GALNT2, PIK3CG,
CLSTN1, CRABP2, F3, ADIPOR2, PIK3CA, SDC1, CXCL8, PIK3CB, ERN2, SLC51A, POMC, AHSG, ACADL, ACSL3, ADRB3, MAP4K5, KHK, MGAM, DHCR7, IL18, NOCT, FGF23, UCP2, SLC27A3, CYP26B1,
PMEL, GOLPH3, SERPINA1, ASGR1, HNF1A, IL4, EDN1, VEGFD, ELOVL2, ACACB, JUN, MYDGF, ARFRP1, SQLE, RBP5, STAT3, PREB, SLC15A1, PLIN5, STARD3, PTGS2, ABCB4, AGPAT2, CD81, NPY,
SORD, PROX1, MBOAT7, SURF4, CD9, PLB1, SORT1, KDR, TTF2, FLT1, HCAR2, ESR1, GIPR, NR1D1, CD63, CD8A, ACAA2, SAA2, MFSD2A, A1CF, HADHB, PRKACB, SPTLC1, CPT1B, FDFT1,
KLB, CD68, MAPK3, SHBG, DHRS3, PCK1, PLA2G2A, GPD1, TJP1, PRKACG, RARA, APP, SLC2A1, PLA2G10, SAA4, CD44, CEBPA, AGRP, IL17F, MYD88, AMY2A, CIDEB, ADIPOR1, PON3, MC4R,
ACADVL, VAMP7, MPO, CUBN, NAMPT, CYP26C1, CPT1C, MMP9, CANX, FMO3, SLC25A20, PDK4, GGCX, SCT, ANGPTL1, EGF, LPIN2, ALDH1A3, HIF1A, RXRA, FOXC2, CYP2E1, NFE2L2, PEMT, CYP46A1,
PPARGC1B, RARB, CKM, IL13, SPTLC2, UCP3, PECAM1, ALDH1A1, CYP39A1, EHHADH, FN1, PLA2G1B, CDH5, PIK3C3, ORM1, VWF, HMOX1, ABCG4, FGFR4, PNLIPRP1, PIKFYVE, BGLAP, CIDEA, SPTLC3, TP53,
MED20, ITGAM, PLAT, THRSP, XBP1, RARG, MLYCD, CKMT2, ACSS2, FDPS, CKB, GPAT4, ALDH1A2, IL2, SEC24D, MAPK8, PKM, CKMT1B, NPC2, ORM2, NRP1, CASP3, AHR, RETSAT, ASAH2,
DBI, ELOVL3, SEC23B, HADHA, ITGAX, PON2, SOCS3, ERN1, LYPLAL1, ABCB5, VEGFB, CREB1, BCL2, TCF7L2, HSD17B13, VTI1A, HMGA1, DLL4, SLC51B, CCR2, CP, CCL5, RDH5, DHCR24, PLAGL2,
ACSL4, AMY1B, UBIAD1, RDH11, CTNNB1, LPIN3, MOGAT1, GSR, PCK2, PPY, NAT8, PDPN, DLL1, GCGR, ELOVL1, MGP, CASP1, SCD5, CCL28, BMAL1, NDST1, H6PD, LOX, PLA2G12B, FGA,
NLRP3, ERVFRD-1, VKORC1, CCL21, PRDM16, KLHL12, LSR, AMY2B, FOXP3, ERV3-1, MAF, PPP1R3B, LPCAT1, BUD13, ERVW-1, APLN, SRC, LY96, ACOT1, XDH, RPE65, SYCP2, ACOT2, HPRT1, SEC24A,
HMGCL, G0S2, SOX18, ANGPT2, AZGP1, FTO, NR1H2, MTHFR, CYP2C9, FGF10, SLC10A1, APCS, ITLN1, MRC1, TEK, UBL4A, SEC16A, CES3, JAK2, AGPAT1, IAPP, FGG, FGF7, STX5, CSF2,
NR5A2, ACAA1, PER2, ERICH4, FGF18, SEC14L2, CYCS, AADAC, CXXC1, FGF3, MMP2, FURIN, ECHS1, CCL3, PLPP3, MBTPS1, RHOD, FGF8, PRL, ERLN, FOXA2, PTPRC, DNAH8, FGF4, FGF20,
FGF17, FGF16, FGF6, STAB1, AKR1B1, FGF9, ADA, PLIN4, CILP2, FRMD5, FGF22, FGF5, ARF1, SERPINA7, IL22, SOD2, IKBKB, ATF6, NR1I3, FNDC5, LRP5, PRKCZ, LRP6, CLDN1, RBM47,
XCR1, SOAT1, ACSL6, FGB, LRP1B, SORL1, TIMP1, CCDC177, GSK3B, IL5, BET1, CCBE1, ATP4A, STK11, RDH8, ABCA4, CCR7, ITGAE, BPI, IGFBP3, ALDH18A1, ATP12A, ACSS1, SEC31A, CFH,
HPX, CFTR, MYC, EGFR, CRAT, HSPG2, CYBB, GAS6, BCL2A1, PCSK6, FAT1, CHPT1, ABCC2, AQP7, SERPINC1, REG3G, PLPP2, PLVAP, THBS1, MOGAT3, TSG101, TLR9, CXCL1, SLC38A3, SIRT3,
MSR1, MVK, ANGPTL2, CLDN7, FOS, STAB2, KNG1, CYP51A1, INSL5, CD40, CXCL12, STC1, AGPAT3, CST3, CSH1, RBP7, NOX4, SLCO1B1, KEAP1, ITGB3, STARD8, LPCAT2, HDAC9, CX3CR1, DFFA,
ANGPTL6, ELOVL7, CD59, ADM, ZNF423, MFGE8, PDE3B, PTEN, TF, LY6L, POU2F3, HADH, BDH1, MBTPS2, KLF2, NQO1, TNFSF11, RDH12, BAAT, HSPA5, ZPR1, CSF3, RPS6KB1, COL1A1, IGF2,
OXCT1, ITGA2B, MTARC1, CTRB1, SULF2, RBP3, BGN, SGMS1, HSP90AB1, TAS1R2, ACOX2, SLC16A1, AKT2, TLR5, B2M, CORIN, GUCY2C, CCND1, CSH2, SGPP2, SERPINA12, SEC22B, RHOA, CRTC2, LAP3,
GGPS1, KLK15, FABP7, PCSK7, PLAU, ABCG2, S1PR2, CTAGE1, DENND5B, MUC2, GOSR1, CCR5, CROT, HAMP, NR2F2, CTRB2, GPAT2, ACADS, TINAGL1, AMBP, LPP, UGT1A10, EPX, NANOS2, TAS1R3,
GPR84, STAT1, ALDOB, LCN2, MYH14, ANXA5, SPHK1, SEC24C, GAST, BDNF, SLC5A8, ALOX5, CXCR4, CYP2C8, APOBEC2, NCEH1, HSPA4, LDLRAD1, CALCRL, PTPN1, SLC38A5, TG, ADH1C, HSP90AA1, SMPD1,
PRAP1, PRKCE, C5AR2, LMAN1, RLBP1, TBP, DYNLRB1, UGT1A6, AOAH, CALR, CYP2C19, AFM, BSCL2, GLMN, CSF1, GHSR, ECI1, ANGPTL5, ELOVL4, PSEN1, SLC60A2, SOD1, PMVK, UGT1A8, PCDHA4,
BAX, SCARF1, SPHK2, TXNIP, RARRES2, NTS, KRT18, IGFBP1, CD163, ESR2, IFNA1, ABCB1, PYGL, LMBR1, LPGAT1, CCL4, HSD11B1, CLDN5, PF4, TTC32, CCN2, SELENOP, ERBB2, SEC23A, FABP12,
CH25H, SC5D, GPRC6A, PPIA, GYS2, ALPL, CASR, NFKBIA, SERPIND1, TREM2, CSF1R, ENPP2, GSTP1, AFF1, NCOR1, BACE1, LTB4R, GPR183, AGER, LRP10, NRG4, TMC4, P4HB, GPX4, FOXO3,
TGFA, IL33, ADGRE1, AGTR1, PCYT2, TBC1D4, GPLD1, CRY1, UGT1A1, SLC9A3, NAPEPLD, LALBA, CYP19A1, GOSR2, ACKR2, SHC1, ACOT13, CX3CL1, DIO2, GYPE, CYP4A11, EIF2AK3, PBX4, COG1, PYGB,
PYGM, LGALS3, CEBPB, FNBP4, ACOT6, HPR, DAND5, CRY2, ALOX15, SOS1, ABCA7, ADH1B, UGT1A4, DDIT3, NPPB, TFRC, UGT1A7, IGF1R, MSMO1, LDAH, ANXA2, CARTPT, BHMT, KLHL29, ITIH2,
CD1D, FAM3D, ACOT4, PDGFRB, SEC23IP, TOMM40, SVIP, RAB11A, SERPINA3, TIE1, NPPA, ACSM3, ADH1A, LOC124905743, KLHL8, F11R, VTN, ABHD4, MSTN, MMP3, BCHE, LGR5, CD274, CYP2B6, GCLC,
CCR9, FITM2, ATF3, CYP1A1, EVA1A, NCAN, SNCA, S100A9, HS2ST1, SFTPA2, HMGB1, SLC2A3, SERPINH1, ACE2, ESRRA, USF1, CCL20, FZR1, FLOT1, ABCC6, NSDHL, FCGR3B, TRPV6, SLC25A19, F8,
ASPG, LOC107987479, STAT5B, CELSR2, EPHX2, THBD, ARG2, MMP1, SLC38A2, THRB, BTN1A1, CTSS, NR4A1, CLEC1B, NOX1, PLA2G4A, ASGR2, CXCL10, ALPP, SERPINF1, CUTC, HDAC3, IFNB1, HSD17B7, ITGA9,
SLC52A2, CCT4, C4A, CCL19, PPIAL4C, STAT5A, TRIM26, CES5A, SAA2-SAA4, MERTK, SLC5A4, ANGPT4, TKFC, APOL4, CS, HFE, TCN1, CALM3, PRKCSH, NR3C1, CD5L, ATF4, DEGS1, IL7, DECR1,
CYP1A2, TTC39B, PNPLA8, TCN2, SERPINF2, PZP, CYP11A1, NRP2, ECI2, ESAM, PATE3, UMOD, KLF15, LCT, RELN, FABP9, IL1RN, ILDR1, CALML5, AMFR, PSRC1, GDF15, MYF5, GSTO1, SMAD3
